Organism: Homo sapiens
Source: GenCC gene-disease validity submissions

Genes (13):
- NUP210L (nucleoporin 210 like): limited (autosomal recessive, Ambry Genetics)
- DMRT1 (doublesex and mab-3 related transcription factor 1): definitive (autosomal dominant, ClinGen) PMID:16617334 PMID:21775990
- SHOC1 (shortage in chiasmata 1): limited (autosomal recessive, Franklin by Genoox) PMID:32900840
- DZIP1 (DAZ interacting zinc finger protein 1): moderate (autosomal recessive, PanelApp Australia) PMID:32051257
- STX2 (syntaxin 2): limited (autosomal recessive, Ambry Genetics)
- DNAH6 (dynein axonemal heavy chain 6): strong (autosomal recessive, ClinGen) PMID:23715323 PMID:26918822; strong (autosomal recessive, PanelApp Australia) PMID:29356036 PMID:31676830
- DNAH12 (dynein axonemal heavy chain 12): definitive (autosomal recessive, ClinGen) PMID:23715323 PMID:34089056
- RPL10L (ribosomal protein L10 like): moderate (autosomal recessive, PanelApp Australia) PMID:32111475
- AK7 (adenylate kinase 7): limited (autosomal recessive, ClinGen) PMID:18776131 PMID:25613900
- MYCBPAP (MYCBP associated protein): moderate (autosomal recessive, Ambry Genetics)
- RHOXF1 (Rhox homeobox family member 1): moderate (x-linked, PanelApp Australia) PMID:38258527
- BCORL1 (BCL6 corepressor like 1): strong (x-linked, PanelApp Australia) PMID:24123876 PMID:30941876
- DMC1 (DNA meiotic recombinase 1): limited (autosomal recessive, Ambry Genetics)

Disease: spermatogenic failure
Identifier: MONDO:0004983
